voltage-gated calcium channel activity involved in bundle of His cell action potential
Gallus gallus, Gene Ontology annotations

Enables the transmembrane transfer of a calcium ion by a voltage-gated channel across the plasma membrane of a bundle of His cardiac muscle cell that contributes to the depolarization phase of an action potential. A voltage-gated channel is a channel whose open state is dependent on the voltage across the membrane in which it is embedded.

Identifier: GO:0086057
Synonyms: voltage-gated calcium channel activity involved in bundle of His cardiac muscle cell action potential
Parent terms: is a voltage-gated calcium channel activity involved in cardiac muscle cell action potential
Aspect: molecular function
Evidence codes: IEA electronic annotation

Genes annotated directly (1):
- CACNA2D1 (calcium voltage-gated channel auxiliary subunit alpha2delta 1): contributes to, IEA
